# muscular dystrophy-dystroglycanopathy type C8

Organism: Rattus norvegicus
Source: Rat Genome Database disease ontology annotations
Evidence codes: ISO sequence orthology

A muscular dystrophy-dystroglycanopathy characterized by onset in childhood of a variable phrenotype that ranges from mild intellectual disability and gait abnormalities to asymptomatic that has material basis in homozygous or compound heterozygous mutation in the POMGNT2 gene on chromosome 3p22.1.

Genes annotated directly (1):
- Pomgnt2 (protein O-linked mannose N-acetylglucosaminyltransferase 2 (beta 1,4-)): ISO from OMIM; ISO from ClinVar PMID:25741868

Identifier: DOID:0112382
Synonyms: Autosomal Recessive Limb-Girdle Muscular Dystrophy 24; Autosomal Recessive Limb-Girdle Muscular Dystrophy Type 24; LGMDR24; limb-girdle muscular dystrophy-dystroglycanopathy (type C8); MDDGC8; MUSCULAR DYSTROPHY-DYSTROGLYCANOPATHY (LIMB-GIRDLE), TYPE C, 8
Parent terms: is a autosomal recessive limb-girdle muscular dystrophy; is a muscular dystrophy-dystroglycanopathy
